Organism: Homo sapiens
Source: ChEA3 tissue library, cervix
Content: genes co-expressed with the factor in samples of this tissue

Co-expressed genes (300):
TMOD4 RAB41 RP11-98D18.7 ZNF304 H2BC16P DOC2GP THRSP AC073063.10 RP13-488H8.1 LL0XNC01-138C3.2 RP11-779O18.2 RPL21P121 CRIPTOP7 MED26 H4C7 MYL6BP1 JMJD6 RP13-122B23.9 RP11-22C8.1 SEBOX ICE2P1 TMPOP2 H4C15 STK16 ZNF530
NENFP1 RP11-697E2.6 RP11-200A13.3 SPATA2 RP11-244E17.1 RPL7AP65 MTND1P9 PABPC1P1 ZNF576 RHOQP1 AC138744.2 LARP1P1 HMBS CIMAP1A DNM1P38 HASPIN ST7L AC012314.19 RP11-478H13.4 AC242988.1 CHRNG PIGZ WDR38 RPL31P47 ZNF408
AC073072.1 BTBD18 RP11-745A24.1 TUBB1 RP11-5P18.1 MTND5P28 PCP2 RP11-548K12.6 ELOCP28 PTGDR2 CREB3L4 TMEM95 AC109631.1 BEST4 DQX1 DNAJC30 NUP210L RP11-677M14.6 MIP ZNF263 RP11-548K12.4 ADAM24P RP11-434D2.9 IFITM9P MRPS10P1
ZMYND19P1 RP11-1109M24.12 RPL7P30 AP001187.11 MRPL53P1 H1-12P RP11-430L17.1 RP11-505K9.3 HIGD1AP13 BRF2 CTC-571O20.1 RP11-71H17.1 ASTL AP000662.9 ZNF394 TAF7 PEX12 TPI1P2 CATSPERH SSR4P1 TOB2P1 RPL29P14 LNP1 SMG8 OR8B9P
FTLP8 GDF9 RP11-173M1.5 NIFKP9 RPL29P2 RP11-466G12.3 RBM22 CSTF2T CH17-38B12.4 RP11-779O18.4 DPRXP1 MOCS3 RP11-305E17.4 RP11-744K17.8 METTL23 NOP16 ZNF79 RP11-760D2.12 SPEF1 CYCSP2 TSSK6 AC019206.1 KYNUP2 ZKSCAN8P1 CTD-2301A4.1
CRIPTOP2 TTLL13 AC008746.5 CES1P2 RP11-792A8.3 DDX28 GNB3 RP11-479I16.2 ZBED8L GARIN4 MEMO1P4 SURF1 CTD-2522B17.8 PRR3 CH17-53B9.4 RP3-419C19.2 AL365181.1 GPR61 S100A1 RP5-1028K7.3 RP1-128O3.5 CPA2 SLC2A3P4 NKIRAS2 CEBPE
CFAP57 RP11-480D4.4 MARCHF10 TTC21A SLC25A44 RP11-260A9.1 ZKSCAN5 TTLL9 ARPC5L ANKRD53 MTND3P23 DNM1P34 SLC39A2 COX6CP1 ZNF689 LLNLR-271C9.1 SENP3-EIF4A1 CT83 KCNJ18 RP11-1017G21.3 RPL3L RP11-29H23.7 RP5-1047A19.6 RPS20P21 SH2D2A
RNF39 RP11-299J3.6 RPS26P43 SLC10A1 DYNLT2 IMPDH1P6 RP11-863K10.4 TMT1AP1 RP11-757C15.4 C9orf43 ATP6V0E1P1 RP11-835E18.4 ISG20L2 AOX2P LINC03040 ZKSCAN4 RUMY1 H2BC20P AC023347.2 ZNF597 TGIF1 RPL23AP30 RP11-474L11.5 PARP8 TSACC
RP11-667M19.4 MXD3 FOXC2 FAM86MP MAGEA2B RP11-745A24.3 RP11-864G5.7 RPL31P60 ZNF319 LEAP2 FBXO47 RP11-63K6.1 ARIH2OS RP11-314N13.10 KRT8P42 LL0XNC01-39B3.1 NTRK1 POLR3D AQP2 RP11-574K11.27 RP3-522J7.5 GOLGA1 TLCD1 RP11-408I18.9 HSD17B8
DIS3L2P1 FOXL1 EPB42 RBM15B RPS15AP11 DBIL5P CTC-308K20.4 AC018867.1 OR7E18P TIMM10B AL358852.1 RP11-789L4.1 DYNAP CTD-2623H2.7 AC004980.7 UFSP1 ZNF776 CALR3 GPATCH3 MLLT11 TREHP1 CLDN19 RP11-407P18.1 FAM180B ARL10
TSGA10IP SYS1 AC090958.1 MTND4P26 RPL7P42 RP1-39G22.4 RP11-671E7.1 CTC-370J7.1 RP11-109N23.5 CDKN2AIP RIBC1 FSHR RPS20P35 AC011380.8 NANOS3 AXDND1 HIGD2B RP11-333E13.2 RNF167 TEX22 UBE2FP3 TAF10 RP11-200A13.1 ZNF668 SPATA25
TMEM11 DCPS TMEM238 ATP6V0A4 ARC AC004980.10 RP11-109L13.5 RRP8 SUPT4H1P1 TSSK4 PCNPP1 MSL3B HELQ RPS2P6 CYREN AC005786.3 POP4 ZSCAN25 SBDSP1 ADGRF3 LEKR1 TSNAX-DISC1 SLA2 B3GALT4 TMCO2

Transcription factor: TIGD6 (tigger transposable element derived 6)
